GO term: keratan sulfotransferase activity
Species: Bos taurus
Database: Gene Ontology annotations
Description: Catalysis of the reaction: 3'-phosphoadenosine 5'-phosphosulfate + keratan = adenosine 3',5'-bisphosphate + keratan 6'-sulfate.
Identifier: GO:0045130
Synonyms: keratan sulfate Gal-6-sulfotransferase activity; keratan sulphotransferase activity
Parent terms: is a proteoglycan sulfotransferase activity
Aspect: molecular function
Evidence codes: IEA electronic annotation

Genes annotated directly (1):
- CHST3 (carbohydrate sulfotransferase 3): enables, IEA
